# activin receptor complex

Organism: Drosophila melanogaster
Source: Gene Ontology annotations
Aspect: cellular component
Evidence codes: IBA biological aspect of ancestor; IPI physical interaction

A protein complex that acts as an activin receptor. Heterodimeric activin receptors, comprising one Type I activin receptor and one Type II receptor polypeptide, and heterotrimeric receptors have been observed.

Genes annotated directly (4):
- babo (baboon): part of, IPI with put PMID:10320478; IPI with put PMID:16098524; IPI with wit PMID:16098524; IBA
- put (punt): part of, IPI with babo PMID:10320478; IPI with babo PMID:16098524; IPI with babo PMID:8289834; IPI with babo (part of BMP signaling pathway) PMID:9887103
- tkv (thickveins): part of, IBA
- wit (wishful thinking): part of, IPI with tkv PMID:16098524; IPI with babo PMID:16098524

Identifier: GO:0048179
Parent terms: is a plasma membrane signaling receptor complex; is a serine/threonine protein kinase complex
